PMC7553275-ppat.1008851.s008.xlsx-DWN HS Genes overlap-Common To Duodenum Jejunum And Colon MAP3K14
Homo sapiens, Enrichr library Rummagene kinases

Study: PMC7553275
Set type: gene sets mined from supplementary tables of open-access papers
Resource: https://rummagene.com/

Genes (72):
CCDC85C DGKD FBXO9 EXTL3 TLN2 PLXNA1 H6PD KHNYN CDC42BPB NSD1 CYTH3 DENND1C ARHGEF37 ARPIN SACK1F CRYBG3 SH3BP5L UNC119B CYP26B1 PCSK6 CBX6 CAD FAM53B SLC35E2B SNX19
ZFP3 TBC1D13 SOCS7 SEC24C OPA3 KLF13 PSKH1 ELFN2 LIMD1 ZBTB42 NOP9 TRAM2 RNF123 BLTP2 LARGE1 TSTD2 TOM1L2 IRAK1 AGPAT3 TUBAL3 SLC35E2A ITPRIPL2 SCARF1 MAB21L3 ARHGAP35
DCTN1 RTL6 FMO4 NDST1 IQCE POLG XYLT1 RGP1 CEP192 MGAT3 ANKRD52 USP22 GPR153 HPS6 ZC3H7B MLEC PTPRB EIF5 NCAPD2 CYB561D1 DGCR8 KREMEN1
